# Cysticercus

Organism: Homo sapiens
Source: Enrichr library Jensen TISSUES
Set type: genes or proteins expressed in a tissue or cell type
Resource: http://tissues.jensenlab.org/

Genes (11):
ARHGAP36 DSCAM-AS1 ERC1 GTPBP6 ME1 MT-CO1 MT-ND1 SLAMF9 STAB2 TGFBR3 ZNHIT3
